# pyrimidine ribonucleotide metabolic process

Organism: Bos taurus
Source: Gene Ontology annotations
Aspect: biological process
Evidence codes: IEA electronic annotation

The chemical reactions and pathways involving a pyrimidine ribonucleotide, a compound consisting of nucleoside (a pyrimidine base linked to a ribose sugar) esterified with a phosphate group at either the 3' or 5'-hydroxyl group of the sugar.

Genes annotated directly (1):
- CDA (cytidine deaminase): involved in, IEA

Further genes annotated to more specific terms (25):
CAD CTPS2 NME6 UPP1 DCK NME2 NME5 NME7 UCKL1 UCK2 NME4 UCK1 NME1 DPYD UMPS NME3 NME9 AK9 UPB1 UPP2 CTPS1 AK3 DHODH CMPK1 ENTPD5

Identifier: GO:0009218
Synonyms: pyrimidine ribonucleotide metabolism
Parent terms: is a pyrimidine nucleotide metabolic process; is a ribonucleotide metabolic process
Child terms with annotated genes: pyrimidine ribonucleotide biosynthetic process (22); pyrimidine ribonucleotide catabolic process (5); CMP metabolic process (8); CTP metabolic process (14); TMP metabolic process (1); UDP metabolic process (4); UMP metabolic process (11); UTP metabolic process (9); CDP metabolic process (2)
